# Middle East Respiratory Syndrome

Organism: Homo sapiens
Source: DisGeNET, all sources
Class: Disease or Syndrome

Score 0.1 to 0.3 (5):
CDSN, DPP4, SARS1, VTN, SARS2

Score below 0.1, mostly text-mined (48):
DEFB4A, IFNA1, IFNA13, IFNB1, TMPRSS2, ISG15, DEFB4B, ADA, ATP1A1, TSPO, CHRM3, CRP, CTSL, GPER1, HSPA5, IL1B, CXCL10, IRF3, KIT, KRT14, MAX, PPIA, PPP1CA, PLAAT4, RNASEL,
SLC5A5, STAT3, TNF, TRIM25, IFITM1, SH3BP5, SH2D3C, SH2D3A, IFITM3, MERTK, SIRT1, RIGI, PYCARD, TLR7, ERVK-6, IFIH1, PDF, ROBO3, SPECC1, ASZ1, TMPRSS11A, SIRT1-AS, ERVK-32

UMLS: C3694279
